microRNA set: ZNF688
Species: Homo sapiens
Database: miEAA, miRTarBase mature

microRNAs (7):
- hsa-miR-208a-5p
- hsa-miR-208b-5p
- hsa-miR-4263
- hsa-miR-4659a-3p
- hsa-miR-4659b-3p
- hsa-miR-5680
- hsa-miR-6875-3p
